# MTCH2

Organism: Homo sapiens
Source: Harmonizome dataset Pathway Commons Protein-Protein Interactions
Set type: interacting protein
Association: protein-protein associations from low-throughput or high-throughput protein-protein interaction data
Measurement: association by data aggregation

mitochondrial carrier 2.  (NCBI Entrez Gene Database, 23788)

Genes (36):
- TMEM11 (transmembrane protein 11)
- RBBP7 (RB binding protein 7, chromatin remodeling factor)
- FMNL1 (formin like 1)
- ABCD3 (ATP binding cassette subfamily D member 3)
- HNRNPU (heterogeneous nuclear ribonucleoprotein U)
- NDUFS8 (NADH:ubiquinone oxidoreductase core subunit S8)
- ANKHD1 (ankyrin repeat and KH domain containing 1)
- RNF2 (ring finger protein 2)
- TMEM160 (transmembrane protein 160)
- MATR3 (matrin 3)
- CCDC47 (coiled-coil domain containing 47)
- CEP170 (centrosomal protein 170)
- SUMO2 (small ubiquitin like modifier 2)
- NRF1 (nuclear respiratory factor 1)
- DCAF11 (DDB1 and CUL4 associated factor 11)
- DDB1 (damage specific DNA binding protein 1)
- ACBD5 (acyl-CoA binding domain containing 5)
- UBD (ubiquitin like modifier D)
- ABCB10 (ATP binding cassette subfamily B member 10)
- DPY19L3 (dpy-19 like C-mannosyltransferase 3)
- XRN1 (5'-3' exoribonuclease 1)
- DPY19L1 (dpy-19 like C-mannosyltransferase 1)
- MOGS (mannosyl-oligosaccharide glucosidase)
- AGPS (alkylglycerone phosphate synthase)
- GOLPH3 (golgi phosphoprotein 3)
- FBXO6 (F-box protein 6)
- DCAF1 (DDB1 and CUL4 associated factor 1)
- DYNC1LI1 (dynein cytoplasmic 1 light intermediate chain 1)
- HAT1 (histone acetyltransferase 1)
- DYNC1H1 (dynein cytoplasmic 1 heavy chain 1)
- DYNC1I2 (dynein cytoplasmic 1 intermediate chain 2)
- UBC (ubiquitin C)
- NEDD4L (NEDD4 like E3 ubiquitin protein ligase)
- DDA1 (DET1 and DDB1 associated 1)
- COMT (catechol-O-methyltransferase)
- ESR1 (estrogen receptor 1)

Link: http://www.ncbi.nlm.nih.gov/gene/23788
